Increased Anxiety-Related Response (MP:0001363)
Mus musculus, Enrichr library KOMP2 Mouse Phenotypes 2022

Set type: genes associated with a phenotype
Resource: https://www.mousephenotype.org/

Genes (41):
- Nt5dc1 (5'-nucleotidase domain containing 1)
- Tent5a (terminal nucleotidyltransferase 5A)
- Tm2d3 (TM2 domain containing 3)
- Atg4d (autophagy related 4D, cysteine peptidase)
- Pdlim4 (PDZ and LIM domain 4)
- Rnf10 (ring finger protein 10)
- Nrros (negative regulator of reactive oxygen species)
- Ehmt1 (euchromatic histone methyltransferase 1)
- Trip13 (thyroid hormone receptor interactor 13)
- Art1 (ADP-ribosyltransferase 1)
- Cyp19a1 (cytochrome P450, family 19, subfamily a, polypeptide 1)
- Gabra2 (gamma-aminobutyric acid type A receptor subunit alpha 2)
- Dnajb2 (DnaJ heat shock protein family (Hsp40) member B2)
- Dpp9 (dipeptidylpeptidase 9)
- Prdm8 (PR domain containing 8)
- Hnrnpd (heterogeneous nuclear ribonucleoprotein D)
- Nrap (nebulin-related anchoring protein)
- Efna5 (ephrin A5)
- Snx15 (sorting nexin 15)
- Abi2 (abl interactor 2)
- Iqgap1 (IQ motif containing GTPase activating protein 1)
- Cbarp (calcium channel, voltage-dependent, beta subunit associated regulatory protein)
- Gbx1 (gastrulation brain homeobox 1)
- Atp13a3 (ATPase type 13A3)
- Tmod2 (tropomodulin 2)
- Sez6l (seizure related 6 homolog like)
- Nab2 (Ngfi-A binding protein 2)
- Gal3st1 (galactose-3-O-sulfotransferase 1)
- Dazap1 (DAZ associated protein 1)
- Thoc6 (THO complex 6)
- Nhlh1 (nescient helix loop helix 1)
- Ncbp2 (nuclear cap binding protein subunit 2)
- Efr3b (EFR3 homolog B)
- Lpgat1 (lysophosphatidylglycerol acyltransferase 1)
- Prg4 (proteoglycan 4 (megakaryocyte stimulating factor, articular superficial zone protein))
- Neurod2 (neurogenic differentiation 2)
- Lrrc4b (leucine rich repeat containing 4B)
- Fam135a (family with sequence similarity 135, member A)
- Gad2 (glutamic acid decarboxylase 2)
- Lnpep (leucyl/cystinyl aminopeptidase)
- Lep (leptin)
